Organism: Mus musculus
Source: MSigDB 2026.2.Mm, GO biological process

Members (13):
Ang Ang2 Ang4 Ang5 Ang6 Dnajc3 Eif2ak3 Map3k20 Plxnb2 Pml Rbm4 Rnh1 Sesn2

Gene set: GOBP_NEGATIVE_REGULATION_OF_TRANSLATION_IN_RESPONSE_TO_STRESS
negative regulation of translation in response to stress
Exact source: GO:0032055
